Phenotype: normal histone H2A phosphorylation during cellular response to camptothecin
Species: Schizosaccharomyces pombe
Database: PomBase single-locus phenotype annotations
Description: A cellular process phenotype observed in the vegetative growth phase of the life cycle in which the extent of histone H2A phosphorylation during a cellular response to camptothecin is normal (i.e. indistinguishable from wild-type).
Identifier: FYPO:0008380
Parent terms: is a normal histone H2A phosphorylation during vegetative growth

Genes whose perturbation gives this phenotype (10):
- leo1 (RNA polymerase II-associated Paf1 complex protein Leo1): leo1delta (deletion, Western blot assay) PMID:38971312
- tor2 (TORC1 serine/threonine protein kinase Tor2): tor2-51 (unknown, Not assayed or wild type, Western blot assay) PMID:38971312; tor2-G2040D (amino_acid_mutation, Not assayed or wild type, Western blot assay) PMID:38971312
- bdf2 (bromodomain-containing protein): bdf2delta (deletion, Western blot assay) PMID:38971312
- paf1 (RNA polymerase II-associated Paf1 complex protein): paf1delta (deletion, Western blot assay) PMID:38971312
- med13 (mediator complex subunit Med13): med13delta (deletion, Western blot assay) PMID:38971312
- bdf1 (Swr1 complex bromodomain subunit Bdf1): bdf1delta (deletion, Western blot assay) PMID:38971312
- gcn5 (SAGA complex histone acetyltransferase catalytic subunit Gcn5): gcn5delta (deletion, Western blot assay) PMID:38971312
- dis2 (type 1 serine/threonine-protein phosphatase catalytic subunit Dis2): dis2delta (deletion, Western blot assay) PMID:38971312
- ubp8 (SAGA complex ubiquitin Ubp8): ubp8delta (deletion, Western blot assay) PMID:38971312
- med1 (mediator complex subunit Med1): med1delta (deletion, Western blot assay) PMID:38971312
